Organism: Homo sapiens
Source: ChEA3 tissue library, osteoblast
Content: genes co-expressed with the factor in samples of this tissue

Co-expressed genes (300):
LIN28B, GZMB, CHRNA1, ALPK3, WNT3A, DUX4L13, GH2, IGHVII-65-1, KCNQ2, NOP56P2, MYBPC1, TNNC1, SAGE1, MAGEA2, MYO18B, AMH, MYH7, NRAP, GATA4, L1CAM, AC006022.4, AF238380.8, FAM166AP1, FGF4, FIGLA,
IL6RP1, MS4A13, OR7E83P, RP11-230C9.1, RP5-1100H13.3, RP5-831C21.1, SPIC, TRIM49D1, YY1P1, KLHL40, ELAVL2, ADGRA1, TNNI1, DUSP9, RP11-320N7.1, SMYD1, XAGE1A, CHRND, MYMK, BPIFA1, PRAME, DUSP13B, PAX7, C6orf15, KCNH2,
OR10R3P, GPR179, MYF5, F13A1, ACTC1, NPY5R, GALNT13, LHX6, GATA5, SHD, VGLL2, LBX1, AVPR2, MYOD1, MAGEB2, RP11-408E5.4, AC006548.26, AC073464.11, AP000362.1, CASP1P1, CH17-60O17.1, CH17-60O17.4, CTD-2272G21.1, CTD-2526L21.2, CTD-2587H24.4,
CTD-2651B20.2, CYP4F32P, DUX4L10, DUX4L11, DUX4L14, DUX4L15, ENSAP3, FAM8A3P, FGFR1OP2P1, GAGE12C, GAGE12D, GKN3P, HBZ, HMGB1P29, IGHV3-42, IGHV3-79, IGLV3-29, IGLV7-46, KRTAP8-2P, LA16C-349E11.1, MGAT2P1, MRPL50P1, MTCO2P4, MYCLP2, NCOR1P3,
OR8S21P, PPP1R2P5, RP11-1149M3.2, RP11-130N24.2, RP11-16F15.4, RP11-179A10.3, RP11-197B12.1, RP11-294C11.11, RP11-294C11.3, RP11-300I6.5, RP11-366M4.14, RP11-432M8.19, RP11-544M22.3, RP11-636N17.1, RP11-983G14.2, RP4-607J2.1, RPL7P3, RPP40P2, SSR1P2, TRBV12-2, TRIM43CP, UGT1A5, USP17L12, USP17L21, VDAC1P12,
VN1R91P, UNCX, PPP1R26P3, RP1-66C13.4, TRIM51BP, IRS4, WT1, GABRA3, TRIM58, RP6-24A23.6, RP1-302G2.5, MEPE, RAPSN, MYL1, TAC3, NKX2-1, MYOG, PRRT4, CDH15, KLK8, NCAPGP2, POU4F1, MSTN, TNNT2, MYO3A,
ASB5, FNDC5, MYL2, BECN2, UTF1, ACTA1, PRF1, CIR1P2, TNFRSF13C, CDX2, SFRP5, BEND4, HOXB8, HOXB6, PAGE2, KLHL41, HOXB5, MAGEB6, CAMKV, HMX1, UTS2R, OR2W3, NNAT, MYL11, SOX8,
NGFR, ARHGAP4, EPHA7, MNX1, MMP9, SBK2, SGCA, FLT4, NES, NKX2-4, RP11-723C11.2, SOX21, CT45A10, HOXB3, MAPK15, RP11-775A1.2, MAGEA1, CBFA2T3, CKM, HOXB9, FOXD3, FITM1, RBFOX1, XIRP2, SP9,
CAV3, PRR35, JPH1, ARPP21, NPY, SFTA3, WSCD1, IGFBPL1, MYBPH, HS3ST5, OLIG2, TCF15, FRMPD1, GATM, CHRNA4, IGLV11-55, NKX3-2, RASGRF1, MB, ELMOD1, AC144838.2, OR4K3, OR5D3, RP11-261B23.2, RP11-361M10.4,
TRIM53BP, PAGE5, EN2, BMP7, CHRNG, CHRNB1, PITX3, HOOK1, NKX1-2, MGAT5B, FGFR4, GATA3, RYR1, PRDM13, FXYD6, VASH2, PDX1, MYF6, ACTB, DMP1, TESC, TRGV2, LTK, MEGF10, TP73,
TIE1, ACTN2, AC079987.2, RP13-26D14.2, SLC35F1, WNK2, NKAIN4, TLX3, FAM163B, MPO, MAGEA4, HEY1, MUSK, FXYD6-FXYD2, SLITRK5, PLPPR3, TNNT3, LRRC17, GABRQ, BSN, MATK, CA2, MYCL, LAD1, DOK7,
FEV, SLC6A16, KIF26A, HJV, TMEM229A, KCNQ4, PIK3AP1, RTN4R, COX6A2, RP1-85D24.1, RP11-551L14.8, CECR2, HOXB7, ARHGAP40, ZBED10P, HAND1, DLL1, QRFPR, TBX20, MPPED1, KCNJ4, CRPP1, RP11-641A6.8, SCGB1C1, TRDV2

Transcription factor: LHX1 (LIM homeobox 1)
